Gene set: phloem
Species: Homo sapiens
Database: Harmonizome dataset TISSUES Text-mining Tissue Protein Expression Evidence Scores
Description: A complex tissue in the vascular system of higher plants that consists mainly of sieve tubes and elongated parenchyma cells usually with fibers and that functions in translocation and in support and storage. (BRENDA Tissue and Enzyme Source Ontology, BTO_0001058)
Set type: tissue
Association: protein-tissue associations from automated text-mining of biomedical literature
Measurement: association by text-mining

Genes (277):
GUSB, SKAP2, WDR53, LSM4, ATP8A1, ASNS, GLUL, MGAM, CDK5R1, ASL, EPGN, ECD, SLC6A16, SLC10A3, SLC71A2, SLC6A9, SECISBP2, SLC6A5, POLR3GL, UGP2, RAPGEF5, DNAH8, SLC6A18, LIM2, MYB,
SLC6A17, PCK2, PCK1, SLC6A12, POLN, SLC6A13, UGDH, ATN1, GLUD1, KRT6A, BZW1, CTU2, GNA12, OPRPN, IGSF9, RPL9, SLC6A14, TECR, CIRBP, PFKM, DICER1, LOX, MACF1, FCN3, APLF,
PHLPP1, GLUD2, AGO1, UBE2D4, SLC6A20, PPP1R14A, TRIM25, TREH, SDSL, PIGP, SLC2A5, UBE2E1, UBE2T, SLC6A15, EIF5A2, TAP1, NEDD8, SERPINB1, SLC26A2, IDH2, GLRX, UBE2E3, MDH2, EIF5A, MDH1,
MAPK6, ASB2, STPG1, SLC6A11, NPEPPS, ATP11A, PPA1, BRD1, SLC6A8, ACAT2, CTRL, PTBP1, SLC6A1, ZBTB17, PLAC8, CALM3, CALM2, CALM1, UBE2G2, RFK, TERF1, UBE2L3, CTSA, UGT8, CALR,
HSPD1, SLC6A19, GOT1L1, SUGP1, TRPC4AP, IDH1, RDH11, INTU, SLC25A1, GSX1, HK1, DNA2, LRP5, UBE2A, SLC15A4, PANX3, UBE2I, RPS3, MNX1, KHK, LYST, PGK1, ISYNA1, CAD, ATP12A,
DBI, DCTN2, ATP4A, ACP3, STK16, FDPS, UBE2C, TXN, NASP, DNAJB6, YJU2B, DTYMK, HMGA1, KLHL27, RNASET2, RPL22, RB1, SNN, HMX1, NALF2, INVS, PKLR, CWC15, SLC6A7, DHPS,
CNGB1, FOXL2, PKP1, BFSP2, GLDC, PPCS, HSPA4, SLC5A4, HOXC6, SLC6A6, COL18A1, RBM10, UBE2N, SLC6A3, RNASE1, RNF31, PTOV1, PKP2, AADAT, PKM, HMGCS1, ATAD2, GSS, IRX2-DT, UBE2D2,
HMGCS2, FAU, MMP11, SORD, PMP2, PPIG, KRT75, ERF, DSC2, TUB, NR1D1, RGMB, PROS1, UROS, CPM, MBNL1, GBE1, POLL, HOPX, FBLL1, ETFA, NPTX2, SELENBP1, COMT, HSPA8,
MT3, GSTA3, GSTA4, GSTA2, GSTA1, ZHX2, SDS, PGLYRP1, DSG2, KYAT1, ACAT1, ME2, HVCN1, PGAM2, ACO1, PLS1, CA8, SOD2, A4GALT, MECOM, DSC3, ME1, PYGB, PYGL, TRIM37,
PGAM1, PYGM, ACSL1, CTSB, KLF10, BPGM, ACOX1, WNT10A, POR, WAPL, RNASEH2A, DAND5, HPD, TST, KLK11, MMD, ME3, ADH5, EXT1, CTSL, RGN, GALP, PFN4, PFN2, PFN1,
FBP1, GAPDH, CYP20A1, CTSD, CLEC2A, MAP2K4, SLC35A2, TPI1, CASK, DSG1, TAL1, TFAP2A, DSG3, EEF2, CALB2, JUP, GPI, NR0B1, DSP, ENO1, SDF4, CASR, G6PC1, TGFB3, SMAD4,
NOG, CS
